Gene list: proteincoupled
Species: Homo sapiens
Database: Harmonizome dataset GeneRIF Biological Term Annotations
Set type: biological term
Association: gene-biological term associations from literature-supported statements describing functions of genes
Measurement: association by literature curation

Genes (167):
ACKR3, ACKR5, ADAM17, ADGRE2, ADGRG1, ADORA1, ADORA2A, ADORA2B, ADORA3, ADRA1B, ADRB1, ADRB2, AGER, AGTR1, ANKRD13C, AP2M1, APLN, APP, AREG, ARRB1, ARRB2, AVPR2, BACE1, BDKRB2, C5AR1,
CALCR, CAMP, CATSPER1, CCKBR, CCL11, CCL20, CCN1, CCR5, CHGA, CHRM1, CMKLR2, CNR1, CNR2, CREB1, CRHR1, CRHR2, CRP, CSF2, CXCL12, CXCR4, CYSLTR1, DLG1, DLG4, DRD2, DRD3,
EDNRA, EGF, EGFR, ESR1, FARP2, FCN1, FFAR3, FFAR4, FPR2, GALR2, GAST, GDE1, GHSR, GLP1R, GLP2R, GNA11, GNA12, GNA13, GNA15, GNAI1, GNAO1, GNAQ, GNB3, GNB5, GPBAR1,
GPER1, GPR132, GPR17, GPR19, GPR4, GPR55, GPR65, GPRASP1, GPRC5D, GRK1, GRK2, GRK3, GRK4, GRK5, GRK6, HSP90AA1, HTR1B, KCNIP3, KCNMA1, KISS1, KISS1R, KLK1, LEP, LGR5, LHCGR,
LPAR6, LTB4R, MAP3K1, MAPK1, MAPK14, MAPK3, MC3R, MCHR1, MET, MPDZ, MRGPRX2, MTNR1A, MUC5AC, MYC, NPBWR1, NPBWR2, NPSR1, NPY2R, OXTR, P2RY12, P2RY2, PAQR7, PDGFRB, PECAM1, PIP5K1C,
PLEK, PRKD3, PTGDR, PTGDR2, PTGDS, PTH1R, PTK2B, RAB11A, RAC1, RAF1, RASA4, RGS7, RGS7BP, RHBDF1, RHOA, RHOG, RNF5, ROCK1, RPS6KB1, RXFP1, S100A7, S100A7A, S1PR1, SCRIB, SERPINE1,
SNCA, SP1, SST, SSTR2, STAT3, TACR1, TBXA2R, TGFA, TGM2, TLR4, TMED2, TOR1A, TRPC5, TRPV6, TSHR, UBQLN2, VIPR1
